GO term: protein farnesyltransferase complex
Species: Candida albicans SC5314
Database: Gene Ontology annotations
Description: A protein complex that possesses protein farnesyltransferase activity.
Identifier: GO:0005965
Parent terms: is a transferase complex; part of cytoplasm
Aspect: cellular component
Evidence codes: IBA biological aspect of ancestor

Genes annotated directly (2):
- RAM2 (bifunctional protein farnesyltransferase/protein geranylgeranyltransferase): part of, IBA
- RAM1 (protein farnesyltransferase): part of, IBA
